TG(20:1(11Z)/22:1(13Z)/20:3n6)
Homo sapiens, Harmonizome dataset HMDB Metabolites of Enzymes

Link: http://www.hmdb.ca/metabolites/HMDB50554
Set type: metabolite
Association: protein-metabolite associations by manual literature curation
Measurement: association by literature curation

Genes (34):
CD36 APOA4 DGAT2 CPT2 CPT1B PNPLA3 MTTP APOE MOGAT2 APOC3 MOGAT1 P4HB MOGAT3 PLB1 CETP CPT1A DGAT1 APOA1 MGLL CEL LIPG PNLIP LIPC LPL PNLIPRP2
SLC27A1 CES1 APOB PNPLA4 LIPE PNLIPRP1 APOA5 LIPF LIPA
